GO term: allantoicase activity
Species: Xenopus tropicalis
Database: Gene Ontology annotations
Description: Catalysis of the reaction: allantoate + H2O = (S)-ureidoglycolate + urea.
Identifier: GO:0004037
Synonyms: allantoine amidinohydrolase activity
Parent terms: is a hydrolase activity, acting on carbon-nitrogen (but not peptide) bonds, in linear amidines
Aspect: molecular function
Evidence codes: IEA electronic annotation

Genes annotated directly (1):
- allc (allantoicase): enables, IEA
